Barmah Forest virus: curated Gene Ontology annotations
Source: UniProt-GOA
Evidence codes: ISS sequence or structural similarity

symbiont-mediated suppression of host toll-like receptor signaling pathway (biological process, GO:0039722)
- P89946 (Structural polyprotein): involved in, ISS

host cell Golgi apparatus (cellular component, GO:0044177)
- P89946: located in, ISS

host cell cytoplasm (cellular component, GO:0030430)
- P89946: located in, ISS
- P87515 (Polyprotein P1234): located in, ISS

host cell cytoplasmic vesicle membrane (cellular component, GO:0044162)
- P87515: located in, ISS

host cell endoplasmic reticulum (cellular component, GO:0044165)
- P89946: located in, ISS

host cell nucleus (cellular component, GO:0042025)
- P89946: located in, ISS
- P87515: located in, ISS

host cell plasma membrane (cellular component, GO:0020002)
- P89946: located in, ISS
- P87515: located in, ISS

virion membrane (cellular component, GO:0055036)
- P89946: located in, ISS

ATP hydrolysis activity (molecular function, GO:0016887)
- P87515: enables, ISS

mRNA 5'-triphosphate monophosphatase activity (molecular function, GO:0140818)
- P87515: enables, ISS

poly(A) RNA polymerase activity (molecular function, GO:1990817)
- P87515: enables, ISS

ribonucleoside triphosphate phosphatase activity (molecular function, GO:0017111)
- P87515: enables, ISS
